Organism: Homo sapiens
Source: Comparative Toxicogenomics Database

Marker or mechanism genes (56):
- AP1S3 (adaptor related protein complex 1 subunit sigma 3): OMIM 616106
- APOE (apolipoprotein E): PMID 16433808
- CARD14 (caspase recruitment domain family member 14): PMID 23143594, 24212883
- CARM1 (coactivator associated arginine methyltransferase 1): PMID 23143594
- CAT (catalase): PMID 12559600
- CP (ceruloplasmin): PMID 12559600
- CRP (C-reactive protein): PMID 12559600
- CSF2 (colony stimulating factor 2): PMID 7744320
- CSMD1 (CUB and Sushi multiple domains 1): PMID 20953187
- CYP2S1 (cytochrome P450 family 2 subfamily S member 1): PMID 12711469
- ERAP1 (endoplasmic reticulum aminopeptidase 1): PMID 20953187, 20953190, 23291587, 24212883
- FBXL19 (F-box and leucine rich repeat protein 19): PMID 20953189
- GJB2 (gap junction protein beta 2): PMID 20953187, 24212883
- HCAR2 (hydroxycarboxylic acid receptor 2): PMID 18722346
- HLA-C (major histocompatibility complex, class I, C): PMID 19169254, 20953190
- IFIH1 (interferon induced with helicase C domain 1): PMID 20953190
- IFNLR1 (interferon lambda receptor 1): PMID 20953190
- IL12B (interleukin 12B): PMID 19169254, 19169255, 20953190
- IL13 (interleukin 13): PMID 19169254, 20953190
- IL1B (interleukin 1 beta): PMID 7744320
- IL23A (interleukin 23 subunit alpha): PMID 19169254, 20953190, 21348542
- IL23R (interleukin 23 receptor): PMID 19169254, 20953190, 24212883
- IL36RN (interleukin 36 receptor antagonist): OMIM 614204
- IL4 (interleukin 4): PMID 19169254
- IL6 (interleukin 6): PMID 16844318
- LCE3B (late cornified envelope 3B): PMID 19169253
- LCE3C (late cornified envelope 3C): PMID 19169253
- LCE3D (late cornified envelope 3D): PMID 20953190, 24212883
- MKI67 (marker of proliferation Ki-67): PMID 10384915
- NFKBIA (NFKB inhibitor alpha): PMID 20953190
- NOS2 (nitric oxide synthase 2): PMID 20953189
- PCNA (proliferating cell nuclear antigen): PMID 10384915
- PTTG1 (PTTG1 regulator of sister chromatid separation, securin): PMID 20953187
- REL (REL proto-oncogene, NF-kB subunit): PMID 20953190
- REN (renin): PMID 3540694
- RIGI (RNA sensor RIG-I): PMID 23143594
- RNF114 (ring finger protein 114): PMID 20953190
- RUNX3 (RUNX family transcription factor 3): PMID 23143594
- S100A7 (S100 calcium binding protein A7): PMID 18194266
- SERPINB8 (serpin family B member 8): PMID 20953187
- SOD2 (superoxide dismutase 2): PMID 7744320
- STAT3 (signal transducer and activator of transcription 3): PMID 23143594
- TAGAP (T cell activation RhoGTPase activating protein): PMID 23143594
- TGFA (transforming growth factor alpha): PMID 7519033
- TNF (tumor necrosis factor): PMID 16844318, 7744320
- TNFAIP3 (TNF alpha induced protein 3): PMID 19169254, 20953190
- TNIP1 (TNFAIP3 interacting protein 1): PMID 19169254, 20953190
- TP53 (tumor protein p53): PMID 10384915
- TRAF3IP2 (TRAF3 interacting protein 2): PMID 20953186, 20953188, 20953190
- TYK2 (tyrosine kinase 2): PMID 20953190
- VEGFA (vascular endothelial growth factor A): PMID 16385345
- VNN1 (vanin 1): PMID 19322213
- VNN2 (vanin 2): PMID 19322213
- VNN3P (vanin 3, pseudogene): PMID 19322213
- ZC3H12C (zinc finger CCCH-type containing 12C): PMID 23143594
- ZNF816 (zinc finger protein 816): PMID 20953187, 24212883

Therapeutic target genes (2):
- PPARG (peroxisome proliferator activated receptor gamma): PMID 10815854
- CRY2 (cryptochrome circadian regulator 2): PMID 41242269

Disease: Psoriasis
Identifier: MESH:D011565
